Gene set: PMC6616367 F1
Species: Homo sapiens
Database: Enrichr library PFOCR Pathways 2023
Study: PMC6616367
Set type: genes read from a pathway figure of a published paper
Resource: https://pfocr.wikipathways.org/

Genes (9):
FADD, RIPK1, RIPK3, TAB1, TAB2, TG, TNF, TRADD, TRAF2
